Organism: Mus musculus
Source: Mouse Genome Informatics, Mammalian Phenotype annotations of single-gene genotypes

Genes whose perturbation gives this phenotype (12):
- Acd (adrenocortical dysplasia): Acd<acd>/Acd<acd>
- Ikbkg (inhibitor of kappaB kinase gamma): Ikbkg<tm1Mpa>/Ikbkg<+> PMID:10911992
- skhr: skhr/skhr
- Oat (ornithine aminotransferase): Oat<rhg>/Oat<rhg>; Oat<rhg>/Oat<tm1Dva> PMID:25264521
- Inhba (inhibin beta-A): Inhba<tm2Zuk>/Inhba<tm2Zuk> PMID:10932194; Inhba<tm1Zuk>/Inhba<tm2Zuk> PMID:10932194
- Lipi (lipase I): Lipi<lpd1>/Lipi<lpd1> PMID:9499429
- Pkp3 (plakophilin 3): Pkp3<tm1.1Fvr>/Pkp3<+> PMID:18079750; Pkp3<tm1.1Fvr>/Pkp3<tm1.1Fvr> PMID:18079750
- Lpin1 (lipin 1): Lpin1<fld>/Lpin1<fld> PMID:2722772
- Rora (RAR-related orphan receptor alpha): Rora<tm1Mba>/Rora<tm1Mba> PMID:9520475
- Bmal1 (basic helix-loop-helix ARNT like 1): Bmal1<tm1Bra>/Bmal1<tm1Bra> PMID:16847346
- Sox18 (SRY (sex determining region Y)-box 18): Sox18<Ra>/Sox18<+>; Sox18<Ra-J>/Sox18<+>
- olt (oligotriche): olt/olt

Phenotype: retarded hair growth
slow growth of the hair, appears at normal time
Identifier: MP:0000424
Parent terms: is a abnormal hair growth
